# GM1 gangliosidosis

Organism: Mus musculus
Source: Alliance of Genome Resources disease annotations
Evidence codes: IEA electronic annotation; TAS traceable author statement

A gangliosidosis that is characterized by progressive destruction of nerve cells in the brain and spinal cord and that has material basis in mutations in the gene encoding beta-galactosidase-1 (GLB1) resulting in build up of GM1 ganglioside.

Associated genes (1):
- Glb1 (galactosidase, beta 1): implicated, TAS (Glb1<tm1Adz>) PMID:15687347; TAS (Glb1<tm1Jmat>) PMID:9337086; TAS (Glb1<tm1Jmat>) PMID:9071485; 1 more | implicated via orthology, IEA based on GLB1 (Hsa)

Identifier: DOID:3322
Synonyms: Beta-Galactosidase-1 (GLB1) Deficiency; beta galactosidase 1 deficiency; Beta Galactosidase 1 Deficiency Disease; beta Galactosidase Deficiency; Beta Galactosidosis; Deficiencies, GLB1
Parent terms: is a gangliosidosis
Child terms with annotated genes: GM1 gangliosidosis type 3 (1); GM1 gangliosidosis type 2 (1); GM1 gangliosidosis type 1 (1)
